Organism: Homo sapiens
Source: Enrichr library Reactome 2022
Set type: genes taking part in a curated pathway
Resource: https://reactome.org/download-data

Genes (12):
GP1BA, LYN, FYN, GP6, GP5, VWF, GP9, FCER1G, ITGA2, ITGB1, ITGA1, ITGA10

Set: Platelet Adhesion To Exposed Collagen R-HSA-75892
